Organism: Mus musculus
Source: miEAA, miRPathDB GO Biological process mature

microRNAs (7):
mmu-miR-133b-3p, mmu-miR-3078-5p, mmu-miR-27a-5p, mmu-miR-135a-5p, mmu-miR-378a-3p, mmu-miR-135b-5p, mmu-miR-369-5p

microRNA set: response to external biotic stimulus
